# PD134841

Organism: Homo sapiens
Source: Probes & Drugs

Targets (5):
- F2 (coagulation factor II, thrombin): biochemical pActivity 5.09
- PLAU (plasminogen activator, urokinase): covalent; biochemical pActivity 7.58
- PLG (plasminogen): biochemical pActivity 5.92
- F10 (coagulation factor X): covalent; biochemical pActivity 4.57
- PLAT (plasminogen activator, tissue type): biochemical pActivity 4.36
